FGFBP3
Homo sapiens, miEAA, miRTarBase mature

microRNAs (18):
- hsa-miR-190a-3p
- hsa-miR-2114-5p
- hsa-miR-26a-1-3p
- hsa-miR-26a-2-3p
- hsa-miR-329-3p
- hsa-miR-335-5p
- hsa-miR-362-3p
- hsa-miR-3941
- hsa-miR-4729
- hsa-miR-483-3p
- hsa-miR-484
- hsa-miR-5011-5p
- hsa-miR-5588-3p
- hsa-miR-5690
- hsa-miR-603
- hsa-miR-6083
- hsa-miR-7977
- hsa-miR-8485
